hereditary neuropathy with liability to pressure palsies
Mus musculus, Alliance of Genome Resources disease annotations

A neuropathy characterized by autosomal dominant inheritance of peroneal muscle weakness, peripheral neuropathy, hyporeflexia, tomacula, segmental demyelination/remyelination, decreased motor nerve conduction that has material basis in deletion or point mutation of the PMP22 gene on chromosome 17p12.

Identifier: DOID:0060843
Synonyms: compression neuropathy; current pressure-sensitive neuropathy; familial pressure sensitive neuropathy; familial recurrent polyneuropathy; hereditary liability to pressure palsies; hereditary neuropathy with liability to pressure palsy
Parent terms: is a autosomal dominant disease; is a arthrogryposis multiplex congenita; is a motor peripheral neuropathy
Evidence codes: IEA electronic annotation; TAS traceable author statement

Associated genes (1):
- Pmp22 (peripheral myelin protein 22): implicated, TAS (Pmp22<tm1Lnot>) PMID:16436605; TAS (Pmp22<tm1Ueli>) PMID:7581450; TAS (Pmp22<Tr-2J>) | implicated via orthology, IEA based on PMP22 (Hsa)
